Gene list: GR-ST
Species: Homo sapiens
Database: Harmonizome dataset GDSC Cell Line Gene Expression Profiles
Description: A immortal human blood cell line cell that has the characteristics: RCB1181 ST cells transformed with human G-CSF receptor cDNA. Responds to G-CSF. (Cell Line Ontology, CLO_0050981)
Set type: cell line
Association: gene-cell line associations by differential expression of gene across cell lines
Measurement: gene expression by microarray

High expression (266):
SUPT20H, MRPS31, DECR2, EXOSC8, SRP19, UFM1, KCNMB3, IGLC1, NAA16, ALG5, CBX4, MTRF1, TXNL4B, FANCE, SLTM, DERL2, DCUN1D2, VAMP4, FAIM, DIS3, SMARCA5, CSF3R, ALKBH1, MRPL48, DPP8,
ZDHHC6, PRDM4, BNIP2, PSMC1, RANGRF, PPFIBP2, FTSJ1, MAP1LC3B, ZXDC, ARAP2, UXT, CPEB3, LSM8, ELF1, USPL1, NEIL3, NUP42, FRG1, YY1AP1, BUD31, AIMP2, AFG2B, PQBP1, PIGH, GTF2A2,
RASGRP2, WDR41, RNF113A, MTERF4, PTPN9, TRIM66, WBP4, ZRSR2, BCOR, NANS, C1D, PCF11, CASP8, ING3, IGHD, PPCDC, SEC61B, CKM, RAD51, MPZ, ARG2, PIGB, GOLGB1, CARS1, CBLL1,
ZKSCAN5, ITGAE, MID1IP1, SHOC2, RFXANK, TRAPPC2, SLC25A15, GPER1, KRABD4, STAG1, CISD1, ZMYM5, PSMD14, ZNF273, DRG1, CARF, SLC35B1, PGM3, CCDC22, MRPS11, CDKL3, RFXAP, BAG5, RNF111, CHUK,
HCCS, TUBGCP4, MIS12, SEC24D, MPC1, METTL17, PMS2P3, SCNM1, DNAJB9, FICD, OFD1, DGUOK, DNMT3L, ZZEF1, MTO1, WDR25, MEF2A, UBE2D2, LRRC59, UAP1L1, CYP46A1, TMED5, GLRX5, U2AF1, TAF9,
COMMD3, ARIH1, USP39, NIPSNAP3B, IGLV2-14, PHF20L1, PARP6, HAX1, MRPS14, USP16, ALOX5AP, SNW1, ASB7, REPIN1, CRCP, PITPNB, PSMG1, DYRK1A, MTHFD2L, RAPGEF6, OSBP, RTN3, INHBE, KLHL2, MTMR6,
SEC23B, PPIG, MYCBP2, ARFGAP3, ITGB3BP, MAP4K2, ALDH5A1, NXF1, SRSF11, SAP18, RAB33B, ZNF335, IDH3B, VPS26C, GPR65, FIP1L1, PADI4, ZNF211, RCHY1, MRPL35, GOT1, POLR3C, BTBD1, UPF3A, DDX23,
FOXO1, WARS1, PAN2, BCL2L11, TDG, CCDC88C, GK, MSH4, DUSP12, TRIB3, SERP1, COPZ1, ZFX, CDK13, PYGM, CHCHD2, MGAT3, SLC7A1, GPALPP1, SLC33A1, LIPC, SRSF5, EIF2B2, GORASP2, CCT6B,
UBN1, SRP72, IAPP, ARID4A, DDIT3, DMXL1, GCC1, RBBP6, SDF2L1, RBM15, YME1L1, MSR1, HDAC6, OSGEP, MRPL2, MAGOH, GHITM, PSMC2, TOR3A, TCF3, EPM2A, UFC1, HSD17B10, GTF3A, IMP3,
BTAF1, ABHD10, PDCD4, MFAP1, SCAPER, CYP2R1, ZNF184, PPIH, NMI, CUTC, GABPB2, COPS5, GIMAP4, SAP30, SMAD1, PPP4R3B, MCFD2, JMJD1C, SEC61G, LDB3, TTLL5, SGTA, MYH1, CDC16, PDIA2,
MARK3, HERPUD1, SRBD1, IGL, ARPC5L, P2RX5, INTS12, SEL1L, IDE, ABRAXAS2, SLC43A1, YJU2B, ZCCHC10, GH1, OSBPL11, TIMM17A

Low expression (403):
MBD5, STAT5B, HAGH, GBE1, DENND4C, ITGAV, BMAL1, H2BC21, CASKIN2, MAP3K20, TBC1D12, NR1D2, SLK, HEBP1, PPP2R1A, FKBPL, GALNT11, WDFY3, POGLUT2, GSTA4, IL13RA1, ATN1, DPY19L1P1, PLPP3, PLEKHG6,
DUSP3, GPD2, TDRKH, PLEKHG3, MATCAP2, BOLA1, RNF34, GATA6, PREX2, CAMKK2, GAS2, SIRPA, PCYOX1, TENT5A, SOCS6, OSBPL1A, TBX5, CRY1, P3H4, IFT74, PKP4, FOXJ2, SPR, NRIP1, PEG10,
TTTY1, AGO4, ZNF204P, NQO2, MYT1L, MLF1, SMOX, MAGI1, PIR, SOWAHC, GRAP2, PLXNA2, ASPH, PROCR, KDM5B, IL6R, CNTN5, CCL7, RHOBTB1, GNAQ, MSRB2, TPD52L1, MKRN3, PCSK5, LRCH3,
TUFT1, PCDHGB6, ELN, ABTB2, ASPHD1, TANC2, EFNB3, OCRL, NRG2, FNTB, ADAMTSL4, GNAI1, CDR2L, PIGP, ASAP2, REM1, PTH1R, ZFYVE9, FKBP9, PVR, G3BP1, LAMB2, BAIAP2, SEPTIN11, CCDC15,
SPRY4, WFS1, ZNF571, ZNF205, LRRC49, CNGB3, MYL6, STAT3, SHTN1, ADAM19, STOM, SEMA4C, FOXD3, TIMP2, RBMS2, SLCO2A1, PCSK6, KLK11, ME1, SEMA4F, MSX1, ARL4A, INO80B, ASB13, POMGNT1,
BMPER, SULT1A2, ECI2, GATA2, EXT1, AGXT, GALNT4, PAM, NAP1L2, CXCL14, GNAO1, UNC13A, ZNF81, DAXX, IFI44, FLRT2, PHB1, PPIC, COL8A1, CLEC4E, GPC4, APP, RPS6KA6, DUOX1, GABARAPL3,
CPN2, MYO6, CYP51A1, HSP90AB1, DIABLO, S100A10, PDZD2, GRIN2B, GNA14, NMT2, SGSH, ANO2, INHBA, SPART, HHCM, NDUFS5, SYNJ2, FARP2, PBX1, SLIT2, ZFY, ANKRD27, CTDSPL, DSC3, OSBPL10,
ARHGAP32, SVIL, ANKRD40, COL6A1, PPP1R26, LRP12, SLC34A1, EFNB2, PDE12, POLR1G, GSTM3, PEX11A, ACVR2B, CRABP2, CLIP4, DCHS1, CTBP2, EPB41L2, CTAGE1, SLC25A24, LUZP1, COLGALT1, DAB2, CXCL6, KLK5,
GRAMD2B, FOXH1, PCDHGA3, PLAUR, GNG4, SLC22A17, PLCB1, G6PC1, ACY1, SPRR1A, AGK, FSTL1, RCN1, PYGO1, ZBTB22, ADCY6, HRG, GRTP1, H4C2, NNMT, CRIPT, DMC1, DUSP6, DHX32, PLS3,
TMEM158, H1-0, ABCC8, CLDN3, CHML, CMKLR2, TMEM43, RAB5B, LARGE1, EXOSC7, LRP6, GJA1, TRIM58, NID1, CAVIN1, B4GALT5, CNN3, RELN, CELP, MOCOS, ZNF74, RHOBTB3, CUBN, CUEDC1, ALDH7A1,
ST6GALNAC2, GULP1, AHSG, KIAA0485, ARHGAP6, KCTD3, F2RL2, TSPAN5, KERA, PCLO, CPS1-IT1, TUBB2B, GUCY1A1, LTBR, PRSS23, MOCS1, SELENOW, PCDHA9, EPB41L4A, ZNF239, WWC2, PNPO, GIPC2, GAMT, RPL6,
IGSF3, A2M, RGS20, TCEAL4, ARPC4, IGF2BP2, IER2, ITGA8, FBXO40, ATP13A2, TNFRSF8, PPAN, CLDN10, SCML2, RGS12, SLCO1A2, SLC26A3, GNE, CERS6, PPP1R3A, ERBB3, FABP3, UMPS, STYK1, ZNRD2,
UEVLD, VLDLR, TMEM176B, NNAT, FNBP1L, RUFY2, OTUB2, F2R, RUSC2, TAS2R10, LRCH1, LRRC8E, LY6D, EFNA5, IDH3G, USP5, CDC42EP4, MGMT, NR2F1, COA4, NR2F2, UNC93A, SDC4, CH25H, TMF1,
MYH15, FHL2, NAV3, OXCT2, CRAT, DGCR5, DST, GRHL2, CST3, RIN2, SOX9, ACACA, WLS, LAPTM4B, RAMP1, CA12, SNPH, PON2, PDGFD, JUP, TSPAN8, RNH1, HHAT, HLTF, SH2D4A,
ADAMTS5, GATA4, UNC13B, FARP1, CEBPD, CCND1, TREM1, ACTG1, PER3, HRH3, TRHDE, PTPRH, POLR2L, SPRY2, RARRES2, MYL1, SVEP1, TCN1, TNFAIP1, LTA4H, GRB7, PALLD, MAP2, MPDZ, ZFPM2,
DSG2, PROS1, STAMBPL1, SERPINA1, EN2, CPVL, APLP2, TCEAL1, CLPS, H4C5, NPDC1, ATP1A1, CLU, ACTN1, LEFTY2, MEST, GMPR, MARCHF1, SNCAIP, SLC26A1, APEH, ACTN4, UBB, TFAP2B, GPRASP3,
RHOB, ARHGAP10, IRX4
